Set: 19043454-TableS2
Species: Homo sapiens
Database: Harmonizome dataset GeneSigDB Published Gene Signatures
Study: PMID:19043454
Link: http://genesigdb.org/genesigdb/signaturedetail.jsp?signatureId=19043454-TableS2
Set type: PubMedID
Association: gene-PubMedID associations by PubMedID of publication reporting gene signature
Measurement: association by data aggregation

Genes (176):
FANCD2, CDC6, ZWINT, B3GNT3, ANLN, FANCI, KIF18A, DIAPH3, DDIAS, MCM4, CPAP, SMC4, TIMELESS, FIRRM, CDT1, KIF2C, PBX4, TFPI2, PRC1, MELK, PARP4, TEDC2, BUB1, TCOF1, PIMREG,
CLMN, NMB, CCNB1, GLA, DSN1, PPP2R3B, BRCA1, GPN3, NUSAP1, RPL39L, KCNMB4, CENPQ, SEMA3B, TM4SF1, PASK, TROAP, OAS3, PKMYT1, DTL, ARL6IP1, KNSTRN, TRAIP, SKA3, ECT2, SACK1D,
CHAF1B, CDCA8, RAD51AP1, LAMA3, CKS2, CENPU, FBXO5, TTK, KIF23, THEMIS2, RRM2, WDHD1, NEMP1, CKAP2L, FANCM, KIF15, FANCG, RASL11B, KIF11, MELTF, CENPW, HMGB2, BORA, ZWILCH, PIF1,
KIF18B, CENPE, TICRR, NDC1, MCM3, HMMR, PLK1, HAUS8, DEPDC1B, RACGAP1, RFC4, RECQL4, F2R, TPX2, CCNA2, PIGK, KIF20B, CDCA2, DSCC1, CDCA5, NEURL1B, RUMY4, CCNB2, DLGAP5, PLEKHG4,
ATAD2, BLM, STMN1, TOX2, POC1A, DSCAM, CEP55, SRPX2, HASPIN, EPOR, CDC7, CENPN, ORC6, CHRD, SYBU, KPNA2, BIK, CDKN3, RAD54L, CKS1B, EXO1, NCAPH, CDK1, H2AZ1, OIP5,
CHTF18, RAD51, NCAPD2, MYBL2, ASPM, CENPF, AURKA, POLQ, BIRC5, MCM2, CDC20, VRK1, FEN1, GGH, MTFR2, SPAG5, UBE2T, KIF20A, ADD3, NCAPG2, HMGB3, CDC25B, NDC80, LIN9, CHAF1A,
BCL2L12, TRIML2, AUNIP, TK1, KNTC1, PARPBP, DBF4, PBK, RFC3, MND1, ESPL1, NUDT1, GINS2, IFI27L1, NCAPG, BTN3A2, CDCA7, TOP2A, XTBD1, MAD2L1, IL27RA, CEP72, DTYMK, CIT, CCNA1,
UBE2C
